Organism: Homo sapiens
Source: Enrichr library DisGeNET
Set type: genes associated with a disease
Resource: https://www.disgenet.org

Genes (10):
ABCB6, ARSH, BMAL2, CD34, CLOCK, EOLA1-DT, IDS, IDSP1, PER1, PER2

Gene list: Mucopolysaccharidosis II
